Gene set: Neutrophils
Species: Homo sapiens
Database: Enrichr library PanglaoDB Augmented 2021
Set type: marker genes of a cell type
Resource: https://panglaodb.se/

Genes (151):
SIRPD, FCER1G, CSF3R, LTF, RNASE2, MEFV, DEFA1, VNN2, MNDA, CLEC4D, SERPINB1, SNX20, C5AR1, FPR2, APOBEC3A, LYST, LILRA3, JAML, MMP8, NFAM1, CD300LB, CCR2, PRTN3, CXCL2, TREM1,
S100A4, C1orf162, CTSS, NCF1B, CAMP, PILRA, LRRC25, PTGS2, FCGR3B, OAS3, FCGR1A, LILRA6, NR1I3, BST1, LY86, MMP9, TLR2, IGSF6, PSTPIP1, FUT4, MYLK, SIGLEC9, MS4A14, LCN2, CD300LF,
CCRL2, CYTH4, CRP, SELL, HK3, S100A9, CFP, MME, RASGRP4, MPO, NLRP3, MYO1F, NCF1C, APOBR, SIGLEC5, LST1, LILRA1, ITGB2, CTSG, SIGLEC14, TLR8, NCF2, PLEK, CLEC4E, HDC,
CD177, SIRPB2, TYROBP, CD300A, ARG2, LRG1, DOCK8, DOK2, BIN2, LILRB3, NCF4, RNASE6, ITGAX, FCGR3A, TAGAP, AOAH, FGR, SPI1, S100A12, NCF1, ITGAM, SLC11A1, P2RY13, MCEMP1, DEFA3,
TBXAS1, CXCR2, PTAFR, CEACAM3, S100A8, IL1R2, PECAM1, HCK, CEACAM8, CSF2RB, CLEC7A, ADAM8, CD244, GAPT, DPEP2, TIPE2, CEACAM1, FCN1, FPR1, CR1, ADGRE3, ASPRV1, ELANE, CCL3, CLEC12A,
AIF1, AZU1, SORL1, LILRB2, ADPGK, MPEG1, HP, CXCR1, CCR1, AQP9, SLC1A5, LILRA5, OSM, LYZ, SIGLEC7, ALOX5AP, CEACAM4, LILRA2, RGS18, IL1B, CD24, CD14, CD300C, PRAM1, SIRPB1,
CD33
